Organism: Sus scrofa
Source: Gene Ontology annotations
Aspect: biological process
Evidence codes: IEA electronic annotation

Genes annotated directly (1):
- PPP1R35 (protein phosphatase 1 regulatory subunit 35): involved in, IEA

Further genes annotated to more specific terms (1):
- CRB2 (crumbs cell polarity complex component 2)

GO term: notochord morphogenesis
The process in which the anatomical structures of the notochord are generated and organized. The notochord is a mesoderm-derived structure located ventral of the developing nerve cord. In vertebrates, the notochord serves as a core around which other mesodermal cells form the vertebrae. In the most primitive chordates, which lack vertebrae, the notochord persists as a substitute for a vertebral column.
Identifier: GO:0048570
Parent terms: is a embryonic organ morphogenesis; part of notochord development
Child terms with annotated genes: notochord formation (1)
